SOX9 (SRY-box transcription factor 9)
Homo sapiens, ChEA3 tissue library, other lower GI

Content: genes co-expressed with the factor in samples of this tissue

Co-expressed genes (300):
EPHB2, C2orf72, FGFR4, FOXA1, AKAP1, ATP9A, PLEKHA6, CEBPA, LRATD1, HNF4A, ARHGEF10L, RNF43, LRP5, CDX2, FGFR3, GATA6, FOXA3, FOXP4, NRARP, ISX, ALDH1B1, ST14, B3GNT3, PIK3C2B, ITM2C,
INSM1, NOL4L, NECTIN1, SYT13, ACVR1B, PLXNA2, CHGA, EPPK1, CLIC6, REG4, NCAM1, IGSF3, CLDN2, MNX1, PLAGL2, FRZB, ERBB3, ST6GAL1, NHSL1, DUSP16, SPRY2, SSTR5, ABR, SLC27A2, PITX2,
HEPH, CMIP, CPE, COL2A1, NEO1, GPR142, CASK, ARID3A, REPIN1, GOLM1, TCF21, NEUROG3, PTPRF, TMEM164, GOLIM4, SLC39A5, FOXF2, ERBB2, SIPA1L3, FZD7, FEV, USH1C, PAX4, TSPAN7, MYH14,
SLC45A3, NKX2-3, CASR, BTBD17, ENC1, CMTM4, GPC4, PARP1P1, NEURL1, VSTM2B, SYNPO, PCSK1, SUCLG2, PRDM16, MAPK13, WNK2, ATP8B1, IL22RA1, GRIK4, CPN1, PADI2, GPC3, GALNT12, SLC22A23, ALDH18A1,
HNF1A, HMGA1, RFLNA, CACNA2D2, MYORG, ITLN1, SPNS2, CFTR, GPR119, LGALS4, ACSS1, SLC9A3, MYO1D, MAB21L2, HEPACAM2, IRF2BP2, CELF3, PTK2B, TSPAN3, CRYBA2, MTMR11, MUC2, FOXF1, EEF1A1P5, IGSF9B,
DSG2, BAHCC1, FOXO6, EPCAM, GFRA3, EFNA2, HMGCS2, TINAGL1, IGDCC4, TJP2, TFF3, NET1, NTN1, KLF5, THRB, FZD8, ZNF827, GDNF, WIF1, IGF2BP1, GCG, TMEM176B, HMX3, ADGRG1, POFUT1,
PPP1R12B, SCGN, SLC6A7, ZFPM1, CHST13, SH3BGRL2, SCG2, FCAMR, P2RX1, MYO7A, GRIK5, TTR, PLEKHG6, F7, UNC5CL, JPH2, NEDD4L, OSBP2, CEBPG, POF1B, DUSP26, PPP1R1B, TMEM45B, MMP15, AC009014.3,
MYRF, ALDH5A1, VAV3, PRR5L, SERPINA1, NEUROD1, RP5-1022E24.6, KANK4, VIL1, SORT1, CPXM2, LTA4H, NACA3P, SPINK1, HNRNPUL2-BSCL2, NCAN, TLE3, TMPRSS2, CAMK2N1, ZNF511-PRAP1, MUC13, SCN4B, GALNT8, EEF1A1P15, JADE2,
CNNM4, ZFP36L2, HNRNPA3P16, NEURL1B, STARD10, TRIM14, SLCO2B1, SMAD7, ITGA9, PPP1R1A, FNDC1, MN1, CYP2S1, KBTBD11, NFATC2, AMACR, FZD5, SORBS1, PRXL2B, CPLX2, NPTN, MYO7B, IGLON5, PKLR, KCNH2,
TMEM176A, RNF128, CORO2A, MTSS1, B4GALT5, PDE3A, SSTR3, SPTBN1, STX3, CDHR5, RAP1GAP, RXRA, PRDM11, SEL1L3, GYG2, TNFRSF11A, DACT1, CEACAM5, ATOH1, NPY4R2, TSPAN18, SEMA6A, SDC1, LGALS2, AGT,
NPY4R, IARS2, NHERF1, HOXB9, H1-10, PKD1P5, ATP1B3, CAMSAP3, KIF1A, ILRUN, RPL7P3, TRABD2A, F2RL1, EPHX2, FARP2, MISP, TSPAN13, CRACD, GATA5, RNF224, INAVA, CDH17, AMN, PGM1, DLG3,
PVR, ADGRB2, SLC18A1, DKK4, PPIAP22, KCNS3, OPCML, NPNT, RAB11FIP1, ABCC6, C1orf116, DDC, EFNB1, TNRC18, GALNT5, CGN, AFG3L2, LCN9, COL13A1, PITX1, HPN, FHL1, RBBP7, PABPC1, RP11-481K9.4
